GSC (goosecoid homeobox)
Homo sapiens, ChEA3 tissue library, all tissues

Content: genes co-expressed with the factor in samples of this tissue

Co-expressed genes (300):
KRT40, AC073135.3, C1QL2, LOXHD1, LEFTY2, FGF17, CYP26A1, ADRA1D, TSPEAR, GRP, RP13-16H11.9, NPPB, PAX7, UGT3A2, TPTE2, BDP1, CDH23, LIPI, CER1, XG, GSTM3P1, NR0B1, RFPL2, MRPS12, HOXD10,
NKX2-2, TBX1, LEFTY1, GATA6, HOXD13, HS3ST4, TRMT9B, NODAL, RHOBTB3, RAB17, NEU4, HMX1, CTB-16J4.1, CHCHD10, RPL27, RP11-758I14.3, TRIP6, CCKBR, LRIG3, SLC2A3, PSENEN, PLSCR2, PRAMEF9, CALCR, LAPTM4B,
ADARB2, SOX17, ADGRA1, ANKRD18DP, HOXD11, DKK4, COLEC12, KHDC1P1, CTB-25J19.1, PRAMEF15, LEUTX, KSR1, ROR2, HNRNPCL2, SLC16A11, ZNF3, HNRNPCL3, DCXR, ZNF679, TPRX1, ADGRG2, HOXC4, LRRC61, PRAMEF27, DIO3,
ZNF571, ERBB4, P3H2, RP11-554D14.4, TLE2, PRAMEF11, PRAMEF6, DACT2, PRAMEF25, ZSCAN5B, STEAP1, RP5-877J2.1, SAMD11, MBD3L3, PRAMEF4, NMNAT1P3, MIXL1, PRAMEF14, VAX1, EDA, PRAMEF5, KDSR, PRMT7, SPOUT1, SERHL2,
OTX2, EOMES, SMO, KHDC3L, DKK2, MAGEB17, RBM11, ADAM19, ZNF296, RP11-88I21.1, SRM, ADRB3, SLC18A3, CLPP, HOXD9, PRAMEF22, PABPN1L, RP11-546M4.1, BMP2, GRPR, KLF17, ELP5, HSPBP1, CDH24, NKX2-5,
NKX6-1, HAS2, DNPH1, SHANK1, AL354828.1, GAL, MBD3L2, PNMA6A, SEMA3E, ZSCAN4, FZD5, SMCO2, PRAMEF19, KCNG1, EGR4, NMUR2, ACTL8, DDX54, TYSND1, TMEM250, PRAMEF18, NAA10, NALF2, CYP26B1, NLRP4,
STARD13, INO80E, TRIM53BP, NPM3, NLRP13, STEAP3, CCHCR1, PRSS35, CDC34, ADRA2C, FIGLA, TUBBP5, H1-8, HNRNPA1P21, NXN, ERF, ATP12A, KMO, SMAD6, NSUN6, OOEP, CBY2, GATA4, ACOX3, DPPA5,
PORCN, HAP1, ZNF703, RP11-432M8.17, CHAT, STRA13, ZNF784, LRATD2, MEA1, DUXA, RFPL1, SENP3, NME2, CRYBB3, HOXC11, GAS1, CCNE1, ZNF219, ZP4, CTSV, NKX2-8, HOXA4, TMEM215, PPP1R35, MSRA,
FZD7, CFAP58, RPL23A, TLX3, CRIPTO, BRDT, ADCK2, CYP4F22, PRAMEF20, ARL4D, TMEM132E, FZD4, ARC, COMTD1, BOD1, OR8G5, LONRF1, C5orf47, ISL2, RP11-321E2.13, PRR7, PRAMEF17, SRF, SAMD1, KLF8,
RPL10, GEMIN5, C1DP4, VANGL1, CCDC106, TUBB7P, CCDC81, TAGLN, SLC25A1, SLC33A2, ERICH6B, MRPL22, CCNQ, OVCH2, CILP2, RIPOR3, SPINDOC, TLE6, PODXL, ZNF580, DNMT1, GDF9, GATD3, TP53, MRPS16,
ZNF735, RFPL3, DCPH1, PCDH10, REXO4, TUBB8P7, MT-ATP6, CRIPTO3, HSF2BP, NRN1, AC005363.9, EPHB4, KPNA7, RPRM, MAJIN, COL5A2, TRIM53AP, PNMA3, IQCF4P, ADAMTS10, LRRC3, SIVA1, SLC24A3, HNRNPCL1, MACROH2A2,
KCNK12, TMEM161A, RP13-726E6.2, ADCY10, GTF2A1L, PKD1L3, DPH2, GPR37, PRAMEF12, SKP2, RP11-815J4.6, RP11-166B14.1, DPPA3, FBXO44, EZHIP, TMEM114, RTN4RL1, MKRN6P, ARHGAP40, PMCH, GYS1, CPZ, PRDM13, CALCB, PROSER2
